# GO0030507 spectrin binding

Organism: Mus musculus
Source: miEAA, miRWalk GO mature

microRNAs (13):
- mmu-miR-149-5p
- mmu-miR-15a-5p
- mmu-miR-181a-5p
- mmu-miR-223-3p
- mmu-miR-26a-5p
- mmu-miR-297a-5p
- mmu-miR-30e-5p
- mmu-miR-324-3p
- mmu-miR-34b-5p
- mmu-miR-425-5p
- mmu-miR-541-5p
- mmu-miR-758-3p
- mmu-miR-9-5p
